N-terminal protein N-methyltransferase activity
Homo sapiens, Gene Ontology annotations

Catalysis of the transfer of a methyl group from S-adenosyl-L-methionine (AdoMet) to the alpha-amino group of the N-terminal amino or imino acid residue of a protein substrate. For example, yeast Tae1p and mammalian family member METTL11A preferentially modify the N-terminal residue of substrates with the N-terminal sequence X-Pro-Lys, where X can be Pro, Ala, or Ser.

Identifier: GO:0071885
Parent terms: is a protein methyltransferase activity; is a S-adenosylmethionine-dependent methyltransferase activity
Aspect: molecular function
Evidence codes: IBA biological aspect of ancestor; IDA direct assay; IEA electronic annotation

Genes annotated directly (2):
- NTMT1 (N-terminal Xaa-Pro-Lys N-methyltransferase 1): enables, IDA PMID:26543159; IEA; IBA
- NTMT2 (N-terminal Xaa-Pro-Lys N-methyltransferase 2): enables, IDA PMID:24090352; IBA; IEA
